# forebrain ventricular layer

Organism: Mus musculus
Source: Alliance of Genome Resources curated wild-type expression
Aspect: anatomical structure
Further genes annotated only to more specific terms: 3148

Genes expressed here (71):
- Ascl1 (achaete-scute family bHLH transcription factor 1): (TS20, RNA in situ) PMID:10925158
- Brca2 (breast cancer 2, early onset): (TS19, RNA in situ) PMID:11207365
- Calu (calumenin): (TS27, immunohistochemistry) PMID:22178608
- Capn2 (calpain 2): (TS19, RNA in situ) PMID:18415939
- Cdon (cell adhesion associated, oncogene regulated): (TS21, RNA in situ) PMID:10974670
- Col2a1 (collagen, type II, alpha 1): (TS24, RNA in situ) PMID:9119111; (TS17, RNA in situ) PMID:9119111
- Dcx (doublecortin): (TS28, immunohistochemistry) PMID:35020876
- E2f2 (E2F transcription factor 2): (TS21, RNA in situ) PMID:9376316
- Efna5 (ephrin A5): (TS20, RNA in situ) PMID:18755772
- Efnb2 (ephrin B2): (TS20, RNA in situ) PMID:18755772
- Elk3 (ETS transcription factor ELK3): (TS24, RNA in situ) PMID:11287193
- Emp1 (epithelial membrane protein 1): (TS17, immunohistochemistry) PMID:10521561
- Epha4 (Eph receptor A4): (TS22, RNA in situ) PMID:18755772; (TS20, RNA in situ) PMID:18755772
- Ephb3 (Eph receptor B3): (TS21, RNA in situ) PMID:8947026
- Eps15 (EGFR pathway substrate 15): (TS22, RNA in situ) PMID:7566980
- Eya1 (EYA transcriptional coactivator and phosphatase 1): (TS19, RNA in situ) PMID:9006082; (TS20, RNA in situ) PMID:9006082
- Eya2 (EYA transcriptional coactivator and phosphatase 2): (TS19, RNA in situ) PMID:9006082; (TS20, RNA in situ) PMID:9006082
- Ezr (ezrin): (TS28, RNA in situ) PMID:23229862
- Fabp7 (fatty acid binding protein 7, brain): (TS21, RNA in situ) PMID:7956838
- Fam181b (family with sequence similarity 181, member B): (TS22, RNA in situ) PMID:26407640
- Fgr (FGR proto-oncogene, Src family tyrosine kinase): (TS20, immunohistochemistry)
- Foxg1 (forkhead box G1): (TS19, RNA in situ) PMID:9886035
- Gfap (glial fibrillary acidic protein): (TS26, immunohistochemistry) PMID:23285135; (TS27, immunohistochemistry) PMID:23285135
- Gli1 (GLI-Kruppel family member GLI1): (TS20, RNA in situ) PMID:8150204
- Gli3 (GLI-Kruppel family member GLI3): (TS22, RNA in situ) PMID:8150204
- Hes5 (hes family bHLH transcription factor 5): (TS20, RNA in situ) PMID:19050759
- Hipk1 (homeodomain interacting protein kinase 1): (TS22, RNA in situ) PMID:22095214; (TS26, RNA in situ) PMID:22095214
- Hmg20b (high mobility group 20B): (TS19, RNA in situ) PMID:11207365
- Hmgb1 (high mobility group box 1): (TS24, immunohistochemistry) PMID:19679874
- Homer1 (homer scaffolding protein 1): (TS22, immunohistochemistry) PMID:32070057
- Homer2 (homer scaffolding protein 2): (TS22, immunohistochemistry) PMID:32070057
- Homer3 (homer scaffolding protein 3): (TS22, immunohistochemistry) PMID:32070057
- Id1 (inhibitor of DNA binding 1, HLH protein): (TS22, RNA in situ) PMID:7637581
- Igsf9 (immunoglobulin superfamily, member 9): (TS17, RNA in situ) PMID:11991715
- Il6st (interleukin 6 signal transducer): (TS22, immunohistochemistry) PMID:17179859
- Inpp5f (inositol polyphosphate-5-phosphatase F): (TS26, RNA in situ) PMID:21424340; (TS25, RNA in situ) PMID:21424340; 1 more
- Kif21a (kinesin family member 21A): (TS21, immunohistochemistry) PMID:22465342
- Lama1 (laminin, alpha 1): (TS20, RNA in situ) PMID:8359228
- Lifr (LIF receptor alpha): (TS22, immunohistochemistry) PMID:17179859
- Lrp1 (low density lipoprotein receptor-related protein 1): (TS23, RNA in situ) PMID:7514554
- Lrpap1 (low density lipoprotein receptor-related protein associated protein 1): (TS23, RNA in situ) PMID:7514554
- Lyn (Lyn proto-oncogene, Src family tyrosine kinase): (TS20, immunohistochemistry)
- Mcm2 (minichromosome maintenance complex component 2): (TS26, immunohistochemistry) PMID:23285135; (TS27, immunohistochemistry) PMID:23285135
- Mir153 (microRNA 153): (TS22, RNA in situ) PMID:26212661
- Mki67 (antigen identified by monoclonal antibody Ki 67): (TS28, immunohistochemistry) PMID:39557142; (TS23, immunohistochemistry) PMID:12571286
- Nes (nestin): (TS19, immunohistochemistry) PMID:26712358; (TS27, immunohistochemistry) PMID:23285135; 3 more
- Neurod1 (neurogenic differentiation 1): (TS22, RNA in situ) PMID:8858147
- Neurog1 (neurogenin 1): (TS20, RNA in situ) PMID:9000438; (TS22, RNA in situ) PMID:8858147
- Neurog2 (neurogenin 2): (TS20, RNA in situ) PMID:9000438
- Nr2c1 (nuclear receptor subfamily 2, group C, member 1): (TS19, immunohistochemistry) PMID:26712358
- Nr2c2 (nuclear receptor subfamily 2, group C, member 2): (TS24, RNA in situ) PMID:9006963
- Phactr4 (phosphatase and actin regulator 4): (TS24, RNA in situ) PMID:22766235; (TS27, RNA in situ) PMID:22766235
- Plxnb1 (plexin B1): (TS27, RNA in situ) PMID:14534257
- Prkn (parkin RBR E3 ubiquitin protein ligase): (TS20, RNA in situ) PMID:15063093; (TS20, immunohistochemistry) PMID:15063093
- Prom1 (prominin 1): (TS28, knock-in reporter) PMID:19718438
- Rnf20 (ring finger protein 20): (TS20, immunohistochemistry) PMID:24553946; (TS17, immunohistochemistry) PMID:24553946
- Robo3 (roundabout guidance receptor 3): (TS19, immunohistochemistry) PMID:19366869
- Slc1a3 (solute carrier family 1 (glial high affinity glutamate transporter), member 3): (TS26, immunohistochemistry) PMID:17145501
- Smarca4 (SWI/SNF related, matrix associated, actin dependent regulator of chromatin, subfamily a, member 4): (TS20, RNA in situ) PMID:7904967
- Sox2 (SRY (sex determining region Y)-box 2): (TS20, RNA in situ) PMID:10925158; (TS28, immunohistochemistry) PMID:39557142; 1 more
- Sox9 (SRY (sex determining region Y)-box 9): (TS24, RNA in situ) PMID:9119111; (TS17, RNA in situ) PMID:9119111
- Spag5 (sperm associated antigen 5): (TS20, RNA in situ) PMID:23351521; (TS22, RNA in situ) PMID:23351521; 1 more
- Spire2 (spire type actin nucleation factor 2): (TS25, RNA in situ) PMID:20723621; (TS22, RNA in situ) PMID:20723621
- Tarbp2 (TARBP2, RISC loading complex RNA binding subunit): (TS21, immunohistochemistry) PMID:28174252
- Tead1 (TEA domain family member 1): (TS23, RNA in situ) PMID:8702974; (TS28, immunohistochemistry) PMID:39557142
- Tead2 (TEA domain family member 2): (TS23, RNA in situ) PMID:8702974
- Tubb3 (tubulin, beta 3 class III): (TS27, immunohistochemistry) PMID:10920050; (TS25, immunohistochemistry) PMID:14645847
- Upf3b (UPF3 regulator of nonsense transcripts homolog B (yeast)): (TS22, RNA in situ) PMID:23821644; (TS26, RNA in situ) PMID:23821644
- Vim (vimentin): (TS27, immunohistochemistry) PMID:23285135; (TS26, immunohistochemistry) PMID:23285135
- Yes1 (YES proto-oncogene 1, Src family tyrosine kinase): (TS20, immunohistochemistry)
- Zbtb18 (zinc finger and BTB domain containing 18): (TS21, RNA in situ) PMID:17447250

Identifier: EMAPA:32921
Parent terms: is a brain ventricular layer; part of forebrain
Child terms with annotated genes: telencephalon ventricular layer (3087); diencephalon ventricular layer (788)
